Pathway: AndrogenReceptor
Species: Rattus norvegicus
Database: Institute of Bioinformatics, Enrichment Map gene sets
Note: members projected from human orthologs

Genes (113):
Vip Pias3 Flna Rnf4 Ran Etv5 Casp8 Cdk9 Slc25a4 Casp3 Pelp1 Xrcc5 Cdc25b Park7 Prdx1 Il6st Pias4 Gtf2f1 Smad4 Tle5 Smad3 Tcf4 Daxx Pou2f1 Tgfb1i1
Pias1 Prmt1 Pten Casp7 Spdef Ccne1 Top1 Calr Prkd1 Ccnh Nsd2 Hdac1 Nr0b2 Ube2i Senp1 Cebpa Ncoa2 Kat7 Rela Dapk3 Nsd1 Pa2g4 Sp1 Egfr Mdm2
Nrip1 Rchy1 Magea13 Cdk7 Nono Cav1 Rack1 Arnt Ncoa3 Jun Ncoa1 Ncoa6 Hspb1 Kat5 Pnrc1 Ar Fhl2 Esr1 Parp1 Akt1 Hsp90b1 Stat3 Cox5b Zmiz1 Cdc37
Ncor2 Cdc25a Ahr Ddc Lpxn Zmiz2 Tmf1 Casp1 Brinp1 Hspa5 Pik3r1 Nr2c2 Rb1 Nr2c1 Runx2 Hsp90aa1 Gtf2f2 Gsn Pak6 Hspa8 Bag1 Brca1 Foxa1 Svil Ctnnb1
Ncoa4 Rbak Ccnd3 Ccnd1 Ppp1ca Tgif1 Xrcc6 Uxt Src Pxn Gsk3b Sf1 Psmc3ip
